# Kallmann syndrome

Organism: Homo sapiens
Source: DISEASES (Jensen lab), knowledge channel; confidence from 1 to 5

A hypogonadotropic hypogonadism with a defective sense of smell (anosmia or hyposmia).

Genes annotated directly (3):
- AXL (AXL receptor tyrosine kinase): confidence 5, MedlinePlus
- CCDC141 (coiled-coil domain containing 141): confidence 5, MedlinePlus
- SEMA7A (semaphorin 7A (JohnMiltonHagen blood group)): confidence 5, MedlinePlus

Genes annotated directly: confidence 5, MedlinePlus | confidence 4, UniProtKB-KW (17):
- NSMF (NMDA receptor synaptonuclear signaling and neuronal migration factor)
- CHD7 (chromodomain helicase DNA binding protein 7)
- SPRY4 (sprouty RTK signaling antagonist 4)
- FLRT3 (fibronectin leucine rich transmembrane protein 3)
- IL17RD (interleukin 17 receptor D)
- PROK2 (prokineticin 2)
- SEMA3A (semaphorin 3A)
- HS6ST1 (heparan sulfate 6-O-sulfotransferase 1)
- PROKR2 (prokineticin receptor 2)
- FGF8 (fibroblast growth factor 8)
- SOX10 (SRY-box transcription factor 10)
- FGFR1 (fibroblast growth factor receptor 1)
- FEZF1 (FEZ family zinc finger 1)
- ANOS1 (anosmin 1)
- WDR11 (WD repeat domain 11)
- FGF17 (fibroblast growth factor 17)
- DUSP6 (dual specificity phosphatase 6)

Genes annotated directly: confidence 4, UniProtKB-KW (4):
GNRH1 SMCHD1 NDNF TCF12

Identifier: DOID:3614
Synonyms: anosmic hypogonadism; anosmic hypogonadisms; anosmic idiopathic hypogonadotropic hypogonadism; De Morsier-Kallman's syndrome; dysplasia olfactogenitalis of De Morsier; familial hypogonadism with anosmia
Parent terms: is a hypogonadotropic hypogonadism; is a syndrome; is a genetic disease; is a 46, XY Disorders of Sex Development
